OMIM Gene-Disease Associations
Organism: Homo sapiens
Source: Harmonizome
Disease- or phenotype-causing gene mutations for heritable human diseases or phenotypes curated from biomedical publications

## microphthalmia with cataract 2
Genes: SIX6

## amyotrophic lateral sclerosis 21
Genes: MATR3

## deafness, autosomal dominant 3a
Genes: GJB2

## {hiv1, resistance to}
Genes: CCL11

## deafness, autosomal recessive 70
Genes: PNPT1

## ?obesity, hyperphagia, and developmental delay
Genes: NTRK2

## {atopy, resistance to}
Genes: HAVCR1

## ?inclusion body myopathy wtih early-onset paget disease without frontotemporal dementia 3
Genes: HNRNPA1

## {dyslexia, susceptibility to, 5}
Genes: DYX5

## {epilepsy, generalized, with febrile seizures plus, type 5, susceptibility to}
Genes: GABRD

## renal tubular acidosis with deafness
Genes: ATP6V1B1

## ?heterotaxy, visceral, 3, autosomal
Genes: HTX3

## night blindness, congenital stationary (complete), 1d, autosomal recessive
Genes: SLC24A1

## pachyonychia congenita 3
Genes: KRT6A

## mitochondrial dna depletion syndrome 1 (mngie type)
Genes: TYMP

## shaheen syndrome
Genes: COG6

## cataract 3, multiple types
Genes: CRYBB2

## muscular dystrophy-dystroglycanopathy (congenital with mental retardation), type b, 1
Genes: POMT1

## neuropathy, hereditary sensory, type ib
Genes: HSN1B

## ?coloboma, ocular, autosomal recessive
Genes: SALL2

## hyperinsulinemic hypoglycemia, familial, 5
Genes: INSR

## hypoparathyroidism, familial isolated
Genes: GCM2

## ?mitochondrial complex iv deficiency
OMIM mapping confirmed by DO. [SN]. (Human Disease Ontology, DOID_3762)
Genes: COX14, COX6B1, FASTKD2, TACO1

## aortic aneurysm, familial abdominal 2
Genes: AAA2

## {autism susceptibility, x-linked 2}
Genes: NLGN4X

## epidermolysis bullosa dystrophica, ad
Genes: COL7A1

## short stature, optic nerve atrophy, and pelger-huet anomaly
Genes: NBAS

## dyskinesia, familial, with facial myokymia
Genes: ADCY5

## leigh syndrome due to mitochondrial complex 1 deficiency
Genes: NDUFA12

## glomerulopathy with fibronectin deposits 2
Genes: FN1

